# RAB34

Organism: Homo sapiens
Source: miEAA, NPInter mature

microRNAs (35):
hsa-miR-148b-3p, hsa-miR-1261, hsa-miR-302a-3p, hsa-miR-486-3p, hsa-miR-3666, hsa-miR-301a-3p, hsa-miR-302d-3p, hsa-miR-19a-3p, hsa-miR-3192-5p, hsa-miR-612, hsa-miR-1827, hsa-miR-2110, hsa-miR-4277, hsa-miR-142-3p, hsa-miR-130a-3p, hsa-miR-762, hsa-miR-516b-3p, hsa-miR-155-3p, hsa-miR-148a-3p, hsa-miR-152-3p, hsa-miR-130b-3p, hsa-miR-302b-3p, hsa-miR-3138, hsa-miR-518c-3p, hsa-miR-9-3p,
hsa-miR-1285-3p, hsa-miR-4295, hsa-miR-19b-1-5p, hsa-miR-302c-3p, hsa-miR-454-3p, hsa-miR-372-3p, hsa-miR-4301, hsa-miR-93-3p, hsa-miR-203a-3p, hsa-miR-301b-3p
